Organism: Rattus norvegicus
Source: miEAA, GO Annotations indirect mature

microRNAs (1):
- rno-miR-17-5p

microRNA set: interleukin-6 receptor binding (GO:0005138)
